Organism: Gallus gallus
Source: Gene Ontology annotations
Aspect: molecular function
Evidence codes: IBA biological aspect of ancestor; IEA electronic annotation; ISS sequence or structural similarity

Genes annotated directly (8):
- MT-ND2: enables, IEA; ISS; IBA
- MT-ND3: enables, IEA; ISS; IBA
- ND2: enables, IEA; IBA
- ND5: contributes to, IEA | enables, IEA
- NDUFS1: contributes to, IBA; IEA | enables, IEA
- NDUFS2: contributes to, IBA; IEA | enables, IEA
- NDUFS7: enables, IEA; IBA
- NDUFS8: contributes to, IEA | enables, IEA

Genes annotated directly: enables, IEA (4):
NDUFA10, NDUFS3, NDUFV1, NDUFV2

Genes annotated directly: enables, IEA; ISS (5):
MT-ND1, MT-ND5, MT-ND4, MT-ND6, MT-ND4L

GO term: NADH dehydrogenase (ubiquinone) activity
Catalysis of the reaction: NADH + ubiquinone + 5 H+(in) = NAD+ + ubiquinol + 4 H+(out).
Identifier: GO:0008137
Synonyms: ubiquinone reductase activity
Parent terms: is a NADH dehydrogenase activity; is a electron transfer activity; is a proton transmembrane transporter activity; is a oxidoreduction-driven active transmembrane transporter activity; is a oxidoreductase activity, acting on NAD(P)H, quinone or similar compound as acceptor; is a active monoatomic ion transmembrane transporter activity
